# dentin sensitivity

Organism: Homo sapiens
Source: Harmonizome dataset DISEASES Text-mining Gene-Disease Association Evidence Scores
Set type: disease
Association: gene-disease associations from automated text-mining of biomedical literature
Measurement: association by text-mining

Genes (14):
- TRPM3 (transient receptor potential cation channel subfamily M member 3)
- NT5M (5',3'-nucleotidase, mitochondrial)
- KCNK4 (potassium two pore domain channel subfamily K member 4)
- KCNK10 (potassium two pore domain channel subfamily K member 10)
- TRPA1 (transient receptor potential cation channel subfamily A member 1)
- CSN3 (casein kappa)
- TRPV4 (transient receptor potential cation channel subfamily V member 4)
- ENTPD2 (ectonucleoside triphosphate diphosphohydrolase 2)
- TRPV3 (transient receptor potential cation channel subfamily V member 3)
- TRPV2 (transient receptor potential cation channel subfamily V member 2)
- TRPV1 (transient receptor potential cation channel subfamily V member 1)
- INA (internexin neuronal intermediate filament protein alpha)
- GJA1 (gap junction protein alpha 1)
- TRPM8 (transient receptor potential cation channel subfamily M member 8)
